microRNA set: Kifap3
Species: Mus musculus
Database: miEAA, miRTarBase mature

microRNAs (2):
mmu-miR-24-3p, mmu-miR-149-5p
